Organism: Homo sapiens
Source: ChEA3 tissue library, pancreas
Content: genes co-expressed with the factor in samples of this tissue

Co-expressed genes (300):
CAPS2, SUCLG2P4, GADL1, PATE2, DNM1P34, KLF8, LRRTM4, OR11A1, SLC14A2, AC009299.4, ZAN, ADH4, PATE4, DNAH11, AC008132.13, ACSM5P1, RP11-402K9.1, HLA-L, FYB2, TTC34, C12orf60, WDR89, RP11-10O17.1, ANKRD20A19P, ERVW-1,
MTCO1P1, RP11-395L14.13, DLGAP2, CECR7, CHP2, MED9, RP5-1000K24.2, CYB5R5, C4BPB, CFAP92, ZNF200, SPATA31E2P, CCDC125, TBC1D29P, BX004987.1, SHC4, AC008072.1, DUX4L26, CDH8, LRTM2, AZGP1P1, PABPC1P8, TTC7B, KIR3DX1, CYB5R4,
APOL4, KIAA2012, DNM1P51, NTRK3, RP11-12A20.6, STK33, USP17L2, ALG11, RP11-726G1.1, C1QTNF9, USP17L9P, CT476828.20, MYORG, KCNB1, NEGR1, AL023806.1, ACSM2A, KRT71, KLRD1, RILPL2, REXO1L1P, GRIN2B, ROCK1P1, POU2AF1, LECT2,
RGR, RP5-1063M23.3, AKR1B15, SLC2A5, IGFL4, KLK3, RIMBP3, TPH2, ABCD1P2, AC005034.2, ANHX, FGF13, SLCO1A2, EPS15P1, RP11-104C4.2, SLC7A15P, OTOG, KYNU, GALR1, SPATA31D5P, NPAP1P4, ZNF562, ZNF670-ZNF695, CICP11, ZNF470,
RP11-74M13.4, INO80C, LINC02898, USP17L23, ANKLE1, PLA2G2F, RP11-69H7.2, DYNAP, RP11-775L16.1, CKBP1, MCF2L2, RP11-169L17.3, GOLGA8R, KNCN, SIRPB1, LILRB5, TPCN2, FAM90A12, SLC22A2, BCRP2, SLC22A20P, RP11-432M8.5, CLEC4E, SFTPB, OR7E94P,
WTIP, DUX4L46, MOXD2P, LMAN1L, SLC22A25, CMSS1, DUX4L16, HTRA4, DUX4L17, RP11-766F14.2, ADAM6, NPAP1P6, HNRNPA1P54, SMAD2, CT476828.21, CT476828.5, PCDHA4, USP17L7, MRPS5, CHAT, MYO18B, AQP7, TOGARAM2, GOLGA8DP, SHANK1,
KCNV1, DNAAF4, KATNAL2, SPATA31E1, MYCLP2, CTCFL, ACTL7B, CPN2, SPATA31D2P, MYO5BP3, RP3-359N14.1, SPATA31A3, SPATA31B1P, SPATA31D4, TCP10L3, DMRTC2, MYH13, HTR3D, MTO1, CCDC144NL, FP325317.1, LPO, ZNF646P1, RP11-554D14.1, MGAT4C,
TEX9, MS4A6A, FAM90A2P, MRGPRX4, ABCC11, ZIC4, USP6, PRDM7, USP17L15, GRAMD4P1, ACBD7, FAM182B, KLHL33, RP11-232A1.2, ROPN1, ACOT11, DUX4L19, ZNF519, RP11-813B8.1, PCSK5, GARIN3, RP11-822E23.6, CABP1, LPA, ADGRF5P1,
DNAJB8, CLEC18A, IL6RP1, RP11-24M17.5, BCRP3, OR4B1, SPATA31A7, LELP1, KCNE1, ZNF705G, LIM2, REXO1L6P, RP11-9J18.1, LINC00680, SLC25A40, AMDHD1, AC105342.1, ZC3H11D, CFAP69, CLN5, SMG1P7, CACNB4, CYP2G2P, FAM90A24, CCDC27,
UTS2B, AGBL1, SPPL2C, MUC7, OLA1P3, SLC27A5, KHDC1, B4GALNT2, RP11-307A17.2, TBC1D3P5, HELB, MTRFR, RP11-583F24.4, FOXN4, MS4A4E, NOS2P3, SRRM4, ANTXRL, NOS2P1, CYP4A11, RP11-794P6.2, PPIP5K2, KRT3, OR9G3P, TOR1AIP2,
RDH16, ST8SIA5, RP11-452D2.2, GOSR1, FKRP, GLIPR1L2, GARRE1, ABCA9, DUX4L34, FAM169BP, OR4H12P, MTND2P20, RP11-124L9.2, CASP10, KCNN2, CSPG4P12, HERC2P4, OR14C36, RP11-114H7.2, CICP13, POTEC, MYO15A, DMRTB1, SHISA9, CICP8,
SPATA31D1, ABCA6, PPP1R26P2, SERPINA13P, CNGB1, FPGT-TNNI3K, C4orf50, BBS5, CH507-254M2.6, PCARE, ARHGAP28, ZKSCAN3, GPR31, COL20A1, PDE12, RP11-19P22.7, ABCG4, DUX4, GTF2IP13, RCVRN, H1-4, STARP1, TTC24, MFRP, SLC24A4

Transcription factor: NOBOX (NOBOX oogenesis homeobox)
